mitotic sister chromatid cohesion, centromeric
Canis lupus familiaris, Gene Ontology annotations

The cell cycle process in which centromeres of sister chromatids are joined during mitosis.

Identifier: GO:0071962
Synonyms: centromeric mitotic sister chromatin cohesion; mitotic sister chromatid cohesion at centromere; sister chromatid cohesion at centromere at mitosis
Parent terms: is a mitotic sister chromatid cohesion; is a centromeric sister chromatid cohesion
Aspect: biological process
Evidence codes: IBA biological aspect of ancestor; IEA electronic annotation

Genes annotated directly (3):
- NAA50 (N-alpha-acetyltransferase 50, NatE catalytic subunit): involved in, IEA
- SGO2 (shugoshin 2): involved in, IBA
- SGO1 (shugoshin 1): involved in, IBA; IEA
